# KMS18

Organism: Homo sapiens
Source: Harmonizome dataset CCLE Cell Line Gene CNV Profiles
Set type: cell line
Association: gene-cell line associations by copy number variation of gene across cell lines
Measurement: copy number variation by microarray

cell line derived from haematopoietic and lymphoid tissue (Cancer Cell Line Encyclopedia)

High copy number (9):
CSMD1 SLC25A33 NBEAL1 VIRMA TAS2R46 POTED FAM86B2 SNX29P2 ZNF705G

Low copy number (56):
ATP2B3, CYTL1, PDZD4, SSR4, SPIN2B, ZNF804B, SLC6A8, MIR509-2, ABCD1, FMR1-AS1, MIR510, MIR506, BCAP31, MIR891A, MIR891B, MIR888, PLXNB3, MIR508, MIR507, DUSP9, FMR1, LSM8, SRPK3, MIR509-3, IDH3G,
MIR514B, MIR892B, MIR892A, FMR1NB, MIR890, MIR509-1, PNCK, MIR514A2, MIR514A3, CCNQ, MIR548I4, LINC01122, DNAH11, TCERG1L, MIR650, BAIAP2, MIR514A1, PDE4B, GET4, SUN1, RPS6KA6, IGLL5, ADAM12, ELOVL2-AS1, ZNF317,
KIAA0825, FARP2, CNTN3, SLC35D4, EFNA5, KCNMA1
